Organism: Homo sapiens
Source: miEAA, GO Annotations indirect mature

microRNAs (141):
- hsa-miR-101-3p
- hsa-miR-8054
- hsa-miR-425-5p
- hsa-miR-1226-3p
- hsa-miR-548d-5p
- hsa-miR-224-5p
- hsa-miR-548av-5p
- hsa-miR-484
- hsa-miR-3606-3p
- hsa-miR-548w
- hsa-miR-3681-3p
- hsa-miR-25-3p
- hsa-miR-3186-3p
- hsa-let-7b-5p
- hsa-miR-149-3p
- hsa-miR-421
- hsa-miR-211-5p
- hsa-miR-4728-5p
- hsa-miR-3674
- hsa-miR-367-3p
- hsa-miR-5011-5p
- hsa-miR-23a-3p
- hsa-miR-548ap-5p
- hsa-miR-3125
- hsa-miR-3943
- hsa-miR-548j-5p
- hsa-miR-656-3p
- hsa-miR-6773-3p
- hsa-miR-362-5p
- hsa-miR-526b-5p
- hsa-miR-1278
- hsa-miR-3916
- hsa-miR-6798-3p
- hsa-miR-6785-5p
- hsa-miR-548ad-5p
- hsa-miR-1244
- hsa-miR-6832-3p
- hsa-miR-7-1-3p
- hsa-miR-4732-5p
- hsa-miR-92a-3p
- hsa-miR-548as-5p
- hsa-miR-548b-5p
- hsa-miR-6883-5p
- hsa-miR-548h-5p
- hsa-miR-30c-5p
- hsa-miR-548c-5p
- hsa-miR-6832-5p
- hsa-miR-548bb-5p
- hsa-miR-550a-3p
- hsa-miR-215-3p
- hsa-miR-548ab
- hsa-miR-4635
- hsa-miR-139-5p
- hsa-miR-760
- hsa-miR-5688
- hsa-miR-6859-5p
- hsa-miR-378a-3p
- hsa-miR-2115-3p
- hsa-miR-2467-3p
- hsa-miR-2467-5p
- hsa-miR-148a-3p
- hsa-miR-548c-3p
- hsa-miR-190a-3p
- hsa-miR-219a-2-3p
- hsa-miR-363-3p
- hsa-miR-204-5p
- hsa-miR-889-3p
- hsa-miR-548l
- hsa-miR-216a-3p
- hsa-miR-548ak
- hsa-miR-185-5p
- hsa-miR-26b-5p
- hsa-miR-222-3p
- hsa-miR-548y
- hsa-miR-1277-5p
- hsa-miR-4446-5p
- hsa-miR-183-5p
- hsa-miR-186-5p
- hsa-miR-548au-5p
- hsa-miR-7112-5p
- hsa-miR-141-5p
- hsa-miR-410-3p
- hsa-miR-548ay-5p
- hsa-miR-5006-3p
- hsa-miR-623
- hsa-miR-7-2-3p
- hsa-miR-513a-3p
- hsa-miR-578
- hsa-miR-6755-3p
- hsa-miR-497-3p
- hsa-miR-501-5p
- hsa-miR-495-3p
- hsa-miR-152-3p
- hsa-miR-499b-5p
- hsa-miR-371a-5p
- hsa-miR-335-5p
- hsa-miR-128-3p
- hsa-miR-548ar-5p
- hsa-miR-200c-5p
- hsa-miR-559
- hsa-miR-548ae-5p
- hsa-miR-548a-5p
- hsa-miR-148b-3p
- hsa-miR-5590-5p
- hsa-miR-500b-5p
- hsa-miR-6847-5p
- hsa-miR-377-3p
- hsa-miR-513c-3p
- hsa-miR-6756-3p
- hsa-miR-3127-3p
- hsa-miR-548o-5p
- hsa-miR-600
- hsa-miR-4724-5p
- hsa-miR-582-5p
- hsa-miR-32-5p
- hsa-miR-548aq-5p
- hsa-miR-4677-3p
- hsa-miR-5589-3p
- hsa-miR-4257
- hsa-miR-548k
- hsa-miR-30e-5p
- hsa-miR-6826-3p
- hsa-miR-374a-3p
- hsa-miR-99a-5p
- hsa-miR-34a-5p
- hsa-miR-1323
- hsa-miR-548am-5p
- hsa-miR-4679
- hsa-miR-16-5p
- hsa-miR-10a-5p
- hsa-miR-17-5p
- hsa-miR-3133
- hsa-miR-324-3p
- hsa-miR-92b-3p
- hsa-miR-6781-5p
- hsa-miR-361-5p
- hsa-miR-548i
- hsa-miR-4703-3p
- hsa-miR-4755-5p
- hsa-miR-34c-5p
- hsa-miR-375-3p

microRNA set: positive regulation of protein polymerization (GO:0032273)
